mantle zone of r7Tr
Mus musculus, Enrichr library Allen Brain Atlas

Set type: genes expressed above or below the brain average in a brain structure
Resource: http://www.brain-map.org/

Up-regulated or higher (301):
Aanat, Acbd3, Adam32, Adam7, Adam9, Adamts3, Adamts5, Alkbh4, Alkbh6, Alms1, Angptl2, Ankrd16, Ankrd55, Anxa2, Aph1a, Arpc1b, Asah2, Asb14, Asb6, Aspg, Atmin, Atp5mf, B3galt5, Bckdhb, Bcl7b,
Blvra, C11ORF73, C15ORF43, C3ORF20, C5ORF47, C9ORF173, Cables2, Capn1, Capn2, Cavin1, Ccdc42, Ccdc68, Cd151, Cdh7, Cdk2ap1, Cdkl4, Cdx2, Cenpl, Cep164, Cep290, Chrm2, Chrnb1, Chrng, Cited1, Cltb,
Cmc1, Col14a1, Col4a6, Comtd1, Coq3, Cpne1, Cpvl, Creb3l1, Creb3l2, CST9L, Cyp2r1, Dcun1d4, Ddt, Dgcr2, Dipk1a, Dis3, Dnajc25, Dnmt3a, Dscc1, Dtd1, Dusp28, Eaf1, Eci2, Eif3f, Eif4b,
Eif5, Eif5a2, Entpd3, Epc2, Evi2a, Evpl, Fam111a, Fam169a, Fastkd1, Fbln7, Fbxo5, Fermt3, Fnta, G6pc2, Gadd45gip1, Galnt12, Gbx2, Gen1, Gfus, Ghrh, Ghsr, Gimap1-gimap5, Gja3, Glis2, Glra4,
Glud1, Gmnn, Gne, Golt1b, Gp2, Gpaa1, Gpr137, Gpr157, Gpr63, Gpx5, Gsc, Gtf3a, Hapln1, Higd1a, Hjurp, Hmgxb4, Hmx1, Hoxa2, Hoxc4, Hsd17b7, Hspb2, Ido1, Idua, Ikzf4, Il1rl2,
Impg2, Ing1, Ing5, Ino80d, Ipo8, Itgax, Itgb1bp2, Jakmip2, Kat2b, Kazald1, Kcnj1, Kcnj13, KIAA0430, KIAA1919, Mpp1, Krt13, Nrl, Lipe, Lipt2, LOC390937, Lpcat2, Lpin1, Lrrc49, Lsg1, Lysmd1,
Lyzl6, M6pr, Mab21l2, Mapk6, Mat1a, Mbnl1, Mc4r, Mdga2, Med4, Mfsd1, Cblif, Mmgt1, Mmrn2, Mrap2, Mrpl10, Mrpl20, Mrps22, Msh2, Mto1, Myo1a, N4bp2, Nat9, Ncoa7, Nherf2, Nipal1,
Nkrf, Nod1, Myc, Nr1h2, Nr2c2ap, Nt5c1b, Nup54, Ogg1, Or13g1, Osbpl1a, Otoa, Pabir2, Pam16, Panx2, Parp16, Pax2, Pax7, Pax8, Pcdhb5, Pex14, Phox2b, Pigo, Pigx, Pigz, Pkp1,
Plcb3, Plcd4, Pnkd, Pnpla6, Pold3, Polm, Pom121l2, Prmt3, Pstk, Pstpip2, Ptgfr, Pth1r, Ptpn7, Ptprm, Qtrt2, Rab32, Rarres1, Rbm11, Rbms1, Rdx, Rgs10, Rilp, Rassf4, Rnase11, Rnaseh2a,
Rnd2, Rpp14, Saxo6, Scamp1, Scaper, Scgb3a1, Scrt1, Sdr39u1, Sfrp1, Siah3, Siglec1, Sit1, Slc11a2, Slc13a2, SLC22A24, Slc22a8, Slc25a25, Slc39a14, Slc44a3, Slc4a8, Slc9d1, Slco1c1, Smad6, Snapc5, Snx19,
Spast, Spata9, Spice1, Spint4, Steap4, Surf2, Sv2c, Syncrip, Syt3, Tacr2, Tagln2, Tas1r3, Tcirg1, Tekt5, Thg1l, Tigd4, Timm17a, Tm2d1, Tmem160, Tnni1, Tpmt, Tpra1, Trarg1, Trex2, Trim72,
Trpm2, Tsc22d4, Ttbk2, Tti2, Tyms, Tyw2, Ube2r2, Ublcp1, Ulk1, Urb2, Utp6, Vars2, Vsnl1, Vwa2, Wdr81, Wnt2b, Zc3h12c, Zcwpw2, Zfp511, Zfp654, Zkscan2, Zmym1, ZNF444, ZNF519, ZNF764,
Zzz3

Down-regulated or lower (300):
1700024G13Rik, Acox1, Adamts15, Agbl5, Akt2, Alas1, Aldh3a2, Anapc16, Ankrd44, Apip, Apof, Apold1, Aqp3, Arid1b, Arid3b, Armc5, Arpc2, Atg13, Atp11b, Aup1, Bbs9, Bex4, Brdt, Btbd7, Btg2,
C10ORF32, C14ORF79, C1qc, C3ar1, C8ORF76, C9ORF135, Cabp5, Casp7, Cav3, Ccdc180, Ccdc28a, Ccl25, Ccng1, Ccnyl1, Cdc42ep2, Cdh11, Cdk17, Cdk5, Ces4a, Cfi, Cga, Chd3, Clec1b, Clp1, Cnga4,
Cnot6l, Cnpy4, Cntnap3, Col18a1, Cort, Cpne5, Cpne7, Cpsf7, Cpxm2, Crip1, Crym, Cxcl12, Cyc1, Cyp17a1, Cyp7b1, Cyyr1, Dapk1, Dapp1, Dcaf12, Dcaf7, Dctn6, Dgkg, Dhx30, Dhx8, Diaph3,
Dnajc4, Dynlrb2, Eef1b2, Egfl7, Eif2ak1, Enoph1, Enox1, Enpp3, Epcam, Epor, Esco1, Evc, Fah, Fam180a, Fancc, Fancl, Fbxo25, Fbxw4, Fcgr2b, Fermt1, Fermt2, Ferry3, Fgf3, Fkbp1a, Flcn,
Fmo1, Fos, Foxj2, Fxr2, Gamt, Gast, Gpr132, Gpr146, Gpr26, Gpr4, Grip1, Grm1, Grtp1, Hacl2, Herc1, Hook1, Hpcal4, Hpdl, Hspa12b, Hspa1l, Hspa2, Ifitm3, Ift38, Igfbp1, Ilk,
Itm2b, Iyd, Kbtbd4, Kcng3, Kcnmb4, KIAA1751, KIF4A, Klk12, Kmt5b, Kras, Kri1, Krt15, Krtcap3, Lama4, Llgl2, Lrp4, Lrrc8d, Lrrn3, Lsr, Lzic, Macroh2a1, Mamdc2, Marcksl1, Marveld1, Mast3,
Matn4, Mcfd2, Mettl8, Mis12, Mn1, Mprip, Mtif2, Mtmr4, Mttp, Myo1b, Myod1, Myom3, Nck2, Ncoa3, Nectin2, Nedd4l, Nedd8, Nhlrc3, Nipal2, Nnat, Npepps, Nr2f1, Nr3c1, Nrarp, Nucks1,
Nupr1, Or11h6, Osgep, P4ha1, Pank1, Parp8, Pcbp4, Pcdh1, Pcdhga2, Pcsk1, Pdx1, Pdzd4, Phf13, Pigyl, Pkm, Plac1, Plb1, Pnma2, Pnrc2, Pprc1, Prr12, Prr14, Prrc1, Psmg3, Ptgs2,
Ptk2, Ptprn2, Ptpro, Qpct, Rad51c, Rcn1, Rfwd3, Rgma, Rgs8, Rhbdl1, Rin1, Ripor2, Rnase13, Rnasek, Rnf2, Rpl11, Rps21, Rps3, Rtl6, Samd11, Sar1a, Scarf1, Scn2a, Sdccag8, Sdhc,
Selenok, Selenow, Sergef, SERPINA1, Setdb2, Sgce, Sh3kbp1, Sh3yl1, Shmt1, Slc16a13, Slc1a3, Gda, Slc25a43, Slc26a2, Slc26a7, Slc2a13, Slc35f4, Slc4a1ap, Slc6a20b, Slc6a3, Slc7a11, Smad9, Smc1b, Snai1, Snai3,
Snrnp70, Snx15, Snx33, Sox2, Spats2, Spcs1, Srpx2, Stat6, Stk16, Stx5a, Sulf2, Syt6, Sytl4, Tafa3, Tagap, Tbc1d13, Tbc1d21, Tef, Tgfb1, Thsd1, Tmed7, Tmeff2, Tmem119, Tmem154, Tmem179b,
Tollip, Tom1, Tpd52, Tpsg1, Trps1, Tslp, Tspyl1, Txndc12, Ube2h, Ube2t, Upk3a, Usp4, Utp23, Vmac, Wdr5, Wls, Xrcc4, Xylt2, Yipf5, Zbtb2, Zbtb8b, Zdhhc14, Zfp207, Zfp92, ZNF644
